Organism: Rattus norvegicus
Source: Gene Ontology annotations
Aspect: biological process
Evidence codes: IEA electronic annotation; ISO sequence orthology; ISS sequence or structural similarity

Genes annotated directly (6):
- Washc5 (WASH complex subunit 5): involved in, IEA; ISO
- Washc1 (WASH complex subunit 1): involved in, ISO
- Asb7 (ankyrin repeat and SOCS box-containing 7): acts upstream of or within, ISO
- Aspm: acts upstream of or within, ISO
- Golga2 (golgin A2): involved in, ISS; ISO
- Mastl (microtubule associated serine/threonine kinase-like): involved in, ISO

Further genes annotated to more specific terms (13):
Ska1, Septin1, Pten, Ska3, Dcaf13, Fbxo5, Ddb1, Cenpe, Ska2, Ndc80, Aurka, Ccnb2, Wapl

GO term: meiotic spindle assembly
The aggregation, arrangement and bonding together of a set of components to form the spindle that contributes to the process of meiosis.
Identifier: GO:0090306
Synonyms: spindle assembly involved in meiosis
Parent terms: is a meiotic spindle organization; is a spindle assembly; part of meiotic chromosome segregation
Child terms with annotated genes: spindle assembly involved in female meiosis (13)
